# GO0005184 neuropeptide hormone activity

Organism: Mus musculus
Source: miEAA, miRWalk GO mature

microRNAs (1):
- mmu-miR-26a-5p
